# mitochondrial electron transport, NADH to ubiquinone

Organism: Danio rerio
Source: ZFIN single-gene phenotypes, by affected structure or process
Aspect: biological process

The transfer of electrons from NADH to ubiquinone that occurs during oxidative phosphorylation.

Genes whose perturbation gives this phenotype (3):
- pink1 (PTEN induced kinase 1): (decreased rate) pink1<sh397/sh397> ZDB-PUB-130923-1
- mto1 (mitochondrial tRNA translation optimization 1): (decreased occurrence) mto1<zf3385/zf3385> (AB) ZDB-PUB-210410-11
- prkn (parkin RBR E3 ubiquitin protein ligase): (decreased rate) WT + MO1-prkn + MO2-prkn ZDB-PUB-090518-12

Identifier: GO:0006120
Synonyms: oxidative phosphorylation, NADH to ubiquinone
Parent terms: is a aerobic electron transport chain; part of mitochondrial ATP synthesis coupled electron transport
